negative regulation of sensory perception of pain
Mus musculus, Gene Ontology annotations

Any process that stops, prevents or reduces the frequency, rate or extent of sensory perception of pain.

Identifier: GO:1904057
Synonyms: down regulation of nociception; down regulation of sensory perception of pain; down-regulation of nociception; down-regulation of sensory perception of pain; downregulation of nociception; downregulation of sensory perception of pain
Parent terms: is a negative regulation of nervous system process; is a regulation of sensory perception of pain
Regulates: negatively regulates sensory perception of pain
Aspect: biological process
Evidence codes: ISO sequence orthology; ISS sequence or structural similarity

Genes annotated directly (3):
- Tac4 (tachykinin 4): involved in, ISO
- Ccn3 (cellular communication network factor 3): involved in, ISS; ISO
- Mrgprx1 (MAS-related GPR, member X1): involved in, ISS
